LCE3A (Homo sapiens): relations recorded in curated interaction databases

LCE3A interacts with ADAMTSL4 (IntAct/BioGRID) [PMID 32296183]; ALPP (IntAct/BioGRID) [PMID 32296183]; CHIC2 (IntAct/BioGRID) [PMID 32296183]; CYSRT1 (IntAct/BioGRID) [PMID 32296183]; EFEMP1 (IntAct/BioGRID) [PMID 32296183]; EFEMP2 (IntAct/BioGRID) [PMID 32296183]; FBLN1 (IntAct/BioGRID) [PMID 32296183]; HSPB1 (IntAct/BioGRID) [PMID 25036637]; KRTAP1-3 (IntAct/BioGRID) [PMID 32296183]; KRTAP1-5 (IntAct/BioGRID) [PMID 32296183]; KRTAP10-1 (BioGRID) [PMID 32296183]; KRTAP10-7 (IntAct/BioGRID) [PMID 32296183]; KRTAP10-8 (IntAct/BioGRID) [PMID 32296183]; KRTAP10-9 (IntAct/BioGRID) [PMID 32296183]; KRTAP11-1 (IntAct/BioGRID) [PMID 32296183]; KRTAP12-3 (IntAct/BioGRID) [PMID 32296183]; KRTAP12-4 (IntAct/BioGRID) [PMID 32296183]; KRTAP17-1 (IntAct/BioGRID) [PMID 32296183]; KRTAP2-3 (BioGRID) [PMID 32296183]; KRTAP2-4 (IntAct/BioGRID) [PMID 32296183]; KRTAP3-1 (IntAct/BioGRID) [PMID 32296183]; KRTAP3-2 (IntAct/BioGRID) [PMID 32296183]; KRTAP3-3 (IntAct/BioGRID) [PMID 32296183]; KRTAP4-1 (IntAct/BioGRID) [PMID 32296183]; KRTAP4-11 (IntAct/BioGRID) [PMID 32296183].
LCE3A interacts with KRTAP4-12 (IntAct/BioGRID) [PMID 32296183]; KRTAP4-2 (IntAct/BioGRID) [PMID 32296183]; KRTAP4-4 (IntAct/BioGRID) [PMID 32296183]; KRTAP4-5 (IntAct/BioGRID) [PMID 32296183]; KRTAP5-11 (IntAct/BioGRID) [PMID 32296183]; KRTAP5-2 (IntAct/BioGRID) [PMID 32296183]; KRTAP5-3 (IntAct/BioGRID) [PMID 32296183]; KRTAP5-4 (IntAct/BioGRID) [PMID 32296183]; KRTAP5-6 (IntAct/BioGRID) [PMID 32296183]; KRTAP5-7 (IntAct/BioGRID) [PMID 32296183]; KRTAP5-9 (IntAct/BioGRID) [PMID 32296183]; KRTAP6-3 (BioGRID) [PMID 32296183]; KRTAP9-2 (IntAct/BioGRID) [PMID 32296183]; KRTAP9-3 (IntAct/BioGRID) [PMID 32296183]; KRTAP9-8 (IntAct/BioGRID) [PMID 32296183]; LCE1C (IntAct/BioGRID) [PMID 32296183]; LCE2A (IntAct/BioGRID) [PMID 32296183]; LCE2B (IntAct/BioGRID) [PMID 32296183]; LCE2C (IntAct/BioGRID) [PMID 32296183]; LCE3B (IntAct/BioGRID) [PMID 32296183]; LCN2 (IntAct) [PMID 32296183]; MACO1 (IntAct/BioGRID) [PMID 32296183]; MDFI (IntAct/BioGRID) [PMID 32296183]; NAPSA (IntAct) [PMID 32296183]; NBPF19 (BioGRID) [PMID 32296183].
LCE3A interacts with NOTCH2NLA (BioGRID) [PMID 32296183]; NOTCH2NLC (IntAct) [PMID 32296183]; OIT3 (IntAct/BioGRID) [PMID 32296183]; PLSCR2 (IntAct/BioGRID) [PMID 32296183]; RGS17 (IntAct/BioGRID) [PMID 32296183]; RGS20 (IntAct/BioGRID) [PMID 32296183]; SMCP (IntAct/BioGRID) [PMID 32296183]; SPRY1 (IntAct/BioGRID) [PMID 32296183]; SPRY3 (IntAct/BioGRID) [PMID 32296183]; TGFB1 (IntAct/BioGRID) [PMID 32296183]; TGM1 (IntAct/BioGRID) [PMID 32296183]; TRIM42 (IntAct/BioGRID) [PMID 32296183]; TSPAN4 (IntAct/BioGRID) [PMID 32296183]; VWC2 (IntAct/BioGRID) [PMID 32296183]; VWC2L (IntAct/BioGRID) [PMID 32296183].